Organism: Mus musculus
Source: Mouse Genome Informatics, Mammalian Phenotype annotations of single-gene genotypes

Genes whose perturbation gives this phenotype (1):
- Fgfr2 (fibroblast growth factor receptor 2): Fgfr2<tm3Ewj>/Fgfr2<+> PMID:22585574

Phenotype: premature zygomaticomaxillary suture closure
early closure of the suture between the zygomatic process of the maxilla and the maxillary margin of the zygomatic bone
Identifier: MP:0030391
Synonyms: early fusion of zygomaticomaxillary sutures
Parent terms: is a premature facial suture closure
